GO term: ribonucleoside-diphosphate reductase activity, thioredoxin disulfide as acceptor
Species: Candida tropicalis MYA-3404
Database: Gene Ontology annotations
Description: Catalysis of the reaction: 2'-deoxyribonucleoside diphosphate + thioredoxin disulfide + H2O = ribonucleoside diphosphate + thioredoxin. Thioredoxin disulfide is the oxidized form of thioredoxin.
Identifier: GO:0004748
Parent terms: is a ribonucleoside-diphosphate reductase activity
Aspect: molecular function
Evidence codes: IEA electronic annotation

Genes annotated directly: enables, IEA (4):
RNR3, RNR1, RNR22, RNR21
